GO term: nucleotidase activity
Species: Saccharomyces cerevisiae S288C
Database: Gene Ontology annotations
Description: Catalysis of the reaction: a nucleotide + H2O = a nucleoside + phosphate.
Identifier: GO:0008252
Parent terms: is a phosphatase activity
Child terms with annotated genes: 5'-nucleotidase activity (5); 3'(2'),5'-bisphosphate nucleotidase activity (1)
Aspect: molecular function
Evidence codes: IBA biological aspect of ancestor; IDA direct assay; IMP mutant phenotype

Genes annotated directly (4):
- KAE1 (tRNA N6-adenosine threonylcarbamoyltransferase): enables, IDA (part of telomere maintenance; has input ADP; has input GDP) PMID:36416748; IMP (part of telomere maintenance; has input ADP; has input GDP) PMID:36416748
- PHM8 (bifunctional nucleotidase/lysophosphatidic acid phosphatase): enables, IDA PMID:23670538; IDA PMID:41999890; IMP PMID:41999890; IBA
- QRI7 (putative N(6)-L-threonylcarbamoyladenine synthase): enables, IDA (has input ADP; has input GDP) PMID:36416748
- SDT1 (nucleotidase): enables, IDA PMID:11934891; IBA

Further genes annotated to more specific terms (6):
- ISN1 (IMP 5'-nucleotidase)
- MET22 (3'(2'),5'-bisphosphate nucleotidase)
- SMN1 (Smn1p)
- YBR242W (5'-deoxynucleotidase)
- YGK1 (5'-deoxynucleotidase)
- YKL033W-A (haloacid dehalogenase superfamily protein)
